Organism: Homo sapiens
Source: miEAA, NPInter precursor

microRNAs (5):
- hsa-mir-150
- hsa-mir-222
- hsa-mir-6838
- hsa-mir-107
- hsa-mir-196a-2

microRNA set: IAH1
